# ceramide metabolic process (GO:0006672)

Organism: Caenorhabditis elegans
Source: WormEnrichr library GO Biological Process GeneRIF
Set type: genes linked to the term through PubMed papers that mention both

Genes (11):
age-1, apg-1, asm-3, ced-9, cgt-1, cgt-2, cgt-3, crp-1, daf-2, hyl-2, let-767
